microRNA set: SLC3A1
Species: Homo sapiens
Database: miEAA, NPInter mature

microRNAs (68):
- hsa-miR-424-3p
- hsa-miR-616-3p
- hsa-miR-582-3p
- hsa-miR-1324
- hsa-miR-187-3p
- hsa-miR-4262
- hsa-miR-203a-3p
- hsa-miR-302a-3p
- hsa-miR-935
- hsa-miR-520f-3p
- hsa-miR-1972
- hsa-miR-107
- hsa-miR-580-3p
- hsa-miR-199a-3p
- hsa-miR-570-3p
- hsa-miR-3143
- hsa-miR-181c-3p
- hsa-miR-498-5p
- hsa-miR-1236-3p
- hsa-miR-4251
- hsa-miR-4257
- hsa-miR-30b-3p
- hsa-miR-221-3p
- hsa-miR-548o-3p
- hsa-miR-494-3p
- hsa-miR-18a-3p
- hsa-miR-24-2-5p
- hsa-miR-29b-2-5p
- hsa-miR-650
- hsa-miR-139-3p
- hsa-miR-1323
- hsa-miR-1207-3p
- hsa-miR-3185
- hsa-miR-15a-3p
- hsa-miR-195-3p
- hsa-miR-181a-3p
- hsa-miR-543
- hsa-miR-548v
- hsa-miR-127-3p
- hsa-miR-497-3p
- hsa-miR-30a-3p
- hsa-miR-1305
- hsa-miR-450b-3p
- hsa-miR-18b-3p
- hsa-miR-579-3p
- hsa-miR-30c-1-3p
- hsa-miR-29a-3p
- hsa-miR-105-3p
- hsa-miR-590-3p
- hsa-miR-30e-3p
- hsa-miR-330-3p
- hsa-miR-199b-3p
- hsa-miR-493-3p
- hsa-miR-181a-2-3p
- hsa-miR-3166
- hsa-miR-556-3p
- hsa-miR-373-3p
- hsa-miR-1827
- hsa-miR-15b-3p
- hsa-miR-607
- hsa-miR-335-3p
- hsa-miR-16-1-3p
- hsa-miR-548m
- hsa-miR-181d-5p
- hsa-miR-181b-5p
- hsa-miR-103a-2-5p
- hsa-miR-29c-3p
- hsa-miR-30d-3p
